# transient cerebral ischemia

Organism: Caenorhabditis elegans
Source: Alliance of Genome Resources disease annotations
Evidence codes: IEA electronic annotation

A brain ischemia that is characterized by ischemia of brief duration and without resultant tissue death.

Associated genes (171):
- wah-1: marker via orthology, IEA based on Aifm1 (Rno)
- frm-5.1: marker via orthology, IEA based on Ptpn13 (Rno)
- ckb-3: marker via orthology, IEA based on Chka (Rno)
- sli-1: implicated via orthology, IEA based on Cbl (Rno)
- F53H4.6: marker via orthology, IEA based on Ercc6 (Rno)
- got-1.2: implicated via orthology, IEA based on GOT1 (Hsa), Got1 (Rno)
- mua-6: marker via orthology, IEA based on Nefl (Rno)
- his-57: implicated via orthology, IEA based on H2ax (Rno)
- cat-4: implicated via orthology, IEA based on Gch1 (Rno)
- gpx-3 (Glutathione peroxidase 3): marker via orthology, IEA based on GPX3 (Hsa)
- unc-43: marker via orthology, IEA based on Camk2a (Rno)
- nmr-2: marker via orthology, IEA based on Grin2a (Rno), Grin2b (Rno) | implicated via orthology, IEA based on Grin2a (Rno), Grin2b (Rno); IEA based on Grin2a (Rno)
- F10G8.1: marker via orthology, IEA based on Ptpn5 (Rno)
- dct-1: marker via orthology, IEA based on Bnip3 (Rno)
- unc-25: marker via orthology, IEA based on Gad1 (Rno), Gad2 (Rno)
- sma-6: marker via orthology, IEA based on Acvrl1 (Rno)
- sex-1: implicated via orthology, IEA based on Pparg (Rno)
- vab-3: marker via orthology, IEA based on Pax6 (Rno)
- his-19: implicated via orthology, IEA based on H2ax (Rno)
- sin-3: implicated via orthology, IEA based on Sin3a (Rno)
- daf-18 (Phosphatidylinositol 3,4,5-trisphosphate 3-phosphatase and dual-specificity protein phosphatase daf-18): marker via orthology, IEA based on Pten (Rno)
- twk-21: marker via orthology, IEA based on Kcnk2 (Rno)
- zmp-5: implicated via orthology, IEA based on Mmp2 (Rno)
- adr-2: implicated via orthology, IEA based on Adarb1 (Rno)
- sod-1: implicated via orthology, IEA based on SOD1 (Hsa)
- tyra-3 (G-protein coupled receptors family 1 profile domain-containing protein): marker via orthology, IEA based on Hrh2 (Rno)
- gln-1: marker via orthology, IEA based on Glul (Rno)
- hsp-12.3: marker via orthology, IEA based on Hspb1 (Rno)
- vglu-3: marker via orthology, IEA based on Slc17a6 (Rno), Slc17a7 (Rno), Slc17a8 (Rno)
- dbn-1: marker via orthology, IEA based on Dbn1 (Rno)
- his-35: implicated via orthology, IEA based on H2ax (Rno)
- C33H5.16: marker via orthology, IEA based on Ptpn5 (Rno)
- pat-3: marker via orthology, IEA based on Itgb3 (Rno)
- nab-1: implicated via orthology, IEA based on Ppp1r9a (Rno)
- atf-2: implicated via orthology, IEA based on Atf2 (Rno)
- irk-3: marker via orthology, IEA based on Kcnj10 (Rno)
- atp-2: marker via orthology, IEA based on Atp5f1b (Rno)
- twk-26: marker via orthology, IEA based on Kcnk2 (Rno)
- ifa-3: marker via orthology, IEA based on Nefh (Rno)
- hsf-1: marker via orthology, IEA based on Hsf1 (Rno)
- ercc-1: marker via orthology, IEA based on ERCC1 (Hsa)
- lmn-1: implicated via orthology, IEA based on Lmna (Rno)
- frm-5.2: marker via orthology, IEA based on Ptpn13 (Rno)
- gln-3: marker via orthology, IEA based on Glul (Rno)
- hog-1: marker via orthology, IEA based on Shh (Rno)
- cav-1 (Caveolin;Caveolin-1): marker via orthology, IEA based on Cav1 (Rno)
- sgk-1: marker via orthology, IEA based on Sgk1 (Rno)
- sir-2.4: marker via orthology, IEA based on Sirt6 (Rno)
- mlt-11: implicated via orthology, IEA based on TFPI (Hsa)
- gpx-4: marker via orthology, IEA based on GPX3 (Hsa)
- grd-11: marker via orthology, IEA based on Shh (Rno)
- lin-1: marker via orthology, IEA based on Elk1 (Rno)
- pde-4: marker via orthology, IEA based on Pde4d (Rno)
- nkcc-1 (Solute carrier family 12 member 1;Solute carrier family 12 member 9): marker via orthology, IEA based on Slc12a2 (Rno)
- ced-9: marker via orthology, IEA based on Bcl2 (Rno), Bcl2l2 (Rno) | implicated via orthology, IEA based on BCL2L2 (Hsa), Bcl2 (Rno)
- tiar-2: marker via orthology, IEA based on Tia1 (Rno), Tial1 (Rno)
- F47B3.7 (Protein-tyrosine phosphatase): marker via orthology, IEA based on Ptpn5 (Rno)
- T04F3.4: marker via orthology, IEA based on Mcfd2 (Rno)
- mkk-4: implicated via orthology, IEA based on Map2k4 (Rno)
- his-21: implicated via orthology, IEA based on H2ax (Rno)
- vglu-2: marker via orthology, IEA based on Slc17a6 (Rno), Slc17a7 (Rno), Slc17a8 (Rno)
- eat-4: marker via orthology, IEA based on Slc17a6 (Rno), Slc17a7 (Rno), Slc17a8 (Rno)
- rps-6: implicated via orthology, IEA based on Rps6 (Rno)
- ckb-1: marker via orthology, IEA based on Chka (Rno)
- hsp-1: marker via orthology, IEA based on Hspa8 (Rno)
- sod-5: implicated via orthology, IEA based on SOD1 (Hsa)
- gln-2 (putative glutamine synthetase): marker via orthology, IEA based on Glul (Rno)
- ifa-1: marker via orthology, IEA based on Nefh (Rno)
- twk-22 (Potassium channel domain-containing protein): marker via orthology, IEA based on Kcnk2 (Rno)
- his-33: implicated via orthology, IEA based on H2ax (Rno)
- his-53: implicated via orthology, IEA based on H2ax (Rno)
- eat-3: implicated via orthology, IEA based on Opa1 (Rno)
- ckb-4: marker via orthology, IEA based on Chka (Rno)
- Y48G9A.9: marker via orthology, IEA based on Ptpn5 (Rno)
- wrt-4: marker via orthology, IEA based on Shh (Rno)
- ahr-1: implicated via orthology, IEA based on Ahr (Rno)
- hsp-4: marker via orthology, IEA based on Hspa5 (Rno)
- mes-6: implicated via orthology, IEA based on Eed (Rno)
- his-68: implicated via orthology, IEA based on H2ax (Rno)
- aco-1: marker via orthology, IEA based on Ireb2 (Rno)
- gck-2: implicated via orthology, IEA based on Map4k1 (Rno)
- grd-2: marker via orthology, IEA based on Shh (Rno)
- fzo-1: marker via orthology, IEA based on Mfn2 (Rno)
- hsp-12.1: marker via orthology, IEA based on Hspb1 (Rno)
- glp-1: marker via orthology, IEA based on Notch1 (Rno)
- srp-6: marker via orthology, IEA based on Agt (Rno)
- wrt-7 (Warthog protein 1): marker via orthology, IEA based on Shh (Rno)
- sod-2: marker via orthology, IEA based on Sod2 (Rno)
- hsp-12.2: marker via orthology, IEA based on Hspb1 (Rno)
- zmp-2: implicated via orthology, IEA based on Mmp9 (Rno)
- twk-34: marker via orthology, IEA based on Kcnk2 (Rno)
- mff-2: implicated via orthology, IEA based on Mff (Rno)
- sek-6: implicated via orthology, IEA based on Map2k4 (Rno)
- srp-2 (Serpin domain-containing protein): marker via orthology, IEA based on Agt (Rno) | implicated via orthology, IEA based on Serpine1 (Rno)
- tiar-1: marker via orthology, IEA based on Tia1 (Rno), Tial1 (Rno)
- hsp-3 (Heat shock 70 kDa protein C): marker via orthology, IEA based on Hspa5 (Rno)
- tag-290 (BPTI/Kunitz inhibitor domain-containing protein): implicated via orthology, IEA based on TFPI (Hsa)
- aex-3: marker via orthology, IEA based on Madd (Rno)
- his-12: implicated via orthology, IEA based on H2ax (Rno)
- cdk-5: marker via orthology, IEA based on Cdk5 (Rno)
- sox-2: marker via orthology, IEA based on Sox2 (Rno)
- spr-5: marker via orthology, IEA based on Kdm1a (Rno)
- ifc-1: implicated via orthology, IEA based on Lmna (Rno)
- ZK1128.7 (SHSP domain-containing protein): marker via orthology, IEA based on Hspb1 (Rno)
- wnk-1: marker via orthology, IEA based on Wnk1 (Rno), Wnk2 (Rno), Wnk4 (Rno)
- lsd-1: marker via orthology, IEA based on Kdm1a (Rno)
- cka-1: marker via orthology, IEA based on Chka (Rno)
- egl-15: marker via orthology, IEA based on Fgfr1 (Rno), Fgfr2 (Rno)
- twk-45: marker via orthology, IEA based on Kcnk2 (Rno)
- parp-1: implicated via orthology, IEA based on Parp1 (Rno)
- rack-1: implicated via orthology, IEA based on Rack1 (Rno)
- zmp-3: implicated via orthology, IEA based on Mmp9 (Rno)
- hda-4: marker via orthology, IEA based on Hdac5 (Rno)
- gln-5: marker via orthology, IEA based on Glul (Rno)
- unc-44: marker via orthology, IEA based on Ank1 (Rno), Ank2 (Rno)
- K03B8.6: implicated via orthology, IEA based on Mmp9 (Rno)
- mop-25.1: marker via orthology, IEA based on Cab39 (Rno)
- C17H12.3: marker via orthology, IEA based on Ptpn5 (Rno)
- glb-7: marker via orthology, IEA based on Ngb (Rno)
- gpx-5: marker via orthology, IEA based on GPX3 (Hsa)
- csb-1: marker via orthology, IEA based on Ercc6 (Rno)
- cbp-1: marker via orthology, IEA based on Ep300 (Rno)
- pptr-1: marker via orthology, IEA based on Ppp2r5e (Rno)
- C55B7.3: marker via orthology, IEA based on Ptpn5 (Rno)
- ckb-2: marker via orthology, IEA based on Chka (Rno)
- his-43 (Histone H2A): implicated via orthology, IEA based on H2ax (Rno)
- his-30: implicated via orthology, IEA based on H2ax (Rno)
- hsp-25 (SHSP domain-containing protein): marker via orthology, IEA based on Hspb1 (Rno)
- sax-3: marker via orthology, IEA based on Robo1 (Rno), Robo2 (Rno)
- his-51: implicated via orthology, IEA based on H2ax (Rno)
- zig-10: marker via orthology, IEA based on F11r (Rno)
- gspd-1: implicated via orthology, IEA based on G6pd (Rno)
- K07F5.8: marker via orthology, IEA based on Ptpn5 (Rno)
- mop-25.2: marker via orthology, IEA based on Cab39 (Rno)
- twk-33: marker via orthology, IEA based on Kcnk2 (Rno)
- ced-3: marker via orthology, IEA based on Casp7 (Rno), Casp8 (Rno) | implicated via orthology, IEA based on Casp3 (Rno)
- his-65: implicated via orthology, IEA based on H2ax (Rno)
- his-16: implicated via orthology, IEA based on H2ax (Rno)
- his-7: implicated via orthology, IEA based on H2ax (Rno)
- his-3: implicated via orthology, IEA based on H2ax (Rno)
- nsy-1: marker via orthology, IEA based on Map3k5 (Rno)
- gln-6: marker via orthology, IEA based on Glul (Rno)
- glrx-10: marker via orthology, IEA based on Glrx (Rno)
- csp-3: marker via orthology, IEA based on Casp8 (Rno)
- grd-1: marker via orthology, IEA based on Shh (Rno)
- F55A11.1: marker via orthology, IEA based on Mcfd2 (Rno)
- cka-2: marker via orthology, IEA based on Chka (Rno)
- pcn-1: marker via orthology, IEA based on Pcna (Rno)
- his-47: implicated via orthology, IEA based on H2ax (Rno)
- slt-1: marker via orthology, IEA based on Slit2 (Rno)
- sta-1: implicated via orthology, IEA based on Stat3 (Rno)
- let-363: marker via orthology, IEA based on Mtor (Rno)
- jun-1: marker via orthology, IEA based on Jund (Rno)
- srp-8: marker via orthology, IEA based on Agt (Rno)
- itr-1: marker via orthology, IEA based on Itpr1 (Rno)
- hif-1: marker via orthology, IEA based on Hif1a (Rno)
- Y55F3BR.2: implicated via orthology, IEA based on TFPI (Hsa)
- trt-1: implicated via orthology, IEA based on Tert (Rno)
- sqd-1: implicated via orthology, IEA based on Hnrnpab (Rno)
- eif-2alpha: marker via orthology, IEA based on Eif2s1 (Rno)
- vhp-1: marker via orthology, IEA based on Dusp16 (Rno)
- his-61: implicated via orthology, IEA based on H2ax (Rno)
- gsr-1: implicated via orthology, IEA based on Gsr (Rno)
- hrpa-1: marker via orthology, IEA based on Hnrnpa2b1 (Rno)
- nrx-1: marker via orthology, IEA based on Nrxn1 (Rno)
- glb-13: marker via orthology, IEA based on Ngb (Rno)
- srp-7: marker via orthology, IEA based on Agt (Rno)
- sod-3: marker via orthology, IEA based on Sod2 (Rno)
- ZK484.7: marker via orthology, IEA based on Ptpn5 (Rno)
- htt-1: marker via orthology, IEA based on Htt (Rno)
- mbd-2: marker via orthology, IEA based on Mbd2 (Rno), Mbd3 (Rno)

Identifier: DOID:224
Synonyms: anterior circulation transient ischemic attack; Brain Stem Ischemia, Transient; Brain Stem Transient Ischemic Attack; Brainstem Transient Ischemic Attack; Brain TIA; Carotid Circulation Transient Ischemic Attack
Parent terms: is a brain ischemia; is a Reperfusion Injury
